Transcription factor: GATA6 (GATA binding protein 6)
Species: Homo sapiens
Database: ChEA3 tissue library, brain
Content: genes co-expressed with the factor in samples of this tissue

Co-expressed genes (300):
MMP14, FN1, S100A11, LAMB1, COL5A1, TPM1, INHBA, POSTN, MYOF, TPM2, ITGB1, RCN3, ACTN1, LTBP2, CTHRC1, COL4A1, HSPG2, CAVIN1, MYL9, CDKN2B, COL4A2, ADAM19, PIEZO1, APCDD1L, TAGLN,
TNFRSF12A, LOXL2, MYH9, TPM4, MFGE8, WDR1, TLN1, DSP, CAPN2, ITGA11, KRT18, PTK7, TNFRSF10D, RRBP1, LIF, FSTL3, EPS8L2, SPOCD1, CTB-60B18.22, EFEMP2, SHC1, GLIPR1, PALLD, P4HB, ADAMTS12,
BNC1, COL6A2, SERPINH1, FKBP10, NIBAN2, MXRA8, LAMC1, TAGLN2, MEDAG, TGFB1, IGFBP7, ANXA2, FBN1, PLP2, FLNB, IER3, FSTL1, MMP2, PDLIM7, VCL, LOXL1, AHNAK, ERRFI1, FURIN, TBX3,
HAND1, IQGAP1, BMP1, GALNT10, VGLL1, PLOD1, COPZ2, COL5A2, KRT8, CPA4, CGB7, AMIGO2, FLNC, RHOC, CCDC80, PRR15, PLAU, JPH2, SCARF2, MYO1C, IGFBP3, DAB2, ACTN4, QSOX1, CNN1,
KDELR3, F2RL1, FBLIM1, CHPF2, CALU, TGFB1I1, ANXA3, SPARC, CALR, LOX, MXRA5, TRAM2, CD151, SEC61A1, SERPINA9, HAPLN1, ARSI, CNN2, LGALS1, VMP1, CREB3L1, KRT19, S100A10, FOXL1, PKP3,
VTCN1, COL1A1, IGF2, CPZ, PAPSS2, ANXA1, CAVIN3, KIRREL1, ITGA5, FOXC2, SPINT1, SEC24D, PXDN, FLNA, B4GALT1, CDH3, COL18A1, PDIA3, NNMT, GABRP, ADAMTSL1, FAP, CTAGE8, SLC7A5, MSN,
ZYX, PLAT, CDH1, CGB8, PERP, ANO9, CLDN7, GALNT5, S100A16, CLIC4, LTBP3, C5orf46, COL12A1, TGFBI, EMILIN1, CAP1, CALD1, SLC12A4, GJD3, MARVELD1, PARVA, ECE1, ITGB5, RHOXF1P1, PERM1,
LPCAT2, LASP1, ARHGAP29, LAMA5, VASP, FAM114A1, RTL3, NID2, TIMP1, GATA3, SBNO2, TXNDC5, FRMD6, TGM2, HDLBP, ZNF469, ITGA3, CREB3L2, COL13A1, CLDN6, SLC4A2, ELK3, TRBC2, GDF6, TSPO,
ECM1, CAV2, PPIB, CCL2, PLOD2, CKAP4, PDLIM1, SDC4, EHD2, EVA1B, RBBP8NL, CD109, CAV1, CDSN, CHPF, SERPINE1, GPAA1P1, SNAI2, COL1A2, GRN, CCN4, TCIRG1, DCBLD2, MLPH, SVIL,
PHLDB2, DSG2, CCN1, VASN, SRPX2, LYPD6B, CSPG4, ETS1, KCNN4, SLC16A3, KANK4, HAND2, THBS2, AP1M2, RHOD, ST14, MYL12A, SMTN, WNT5A, LPP, PTPN14, EPAS1, LAMP1, POGLUT3, RBMS1,
MVP, ESRP1, FXYD5, CRIM1, GANAB, PFN1, MSC, GNG12, CTB-60B18.23, YAP1, MYL7, ITGB6, BCL9L, SH2D4A, WNT6, FBLN2, SLFN5, PRSS8, TOR4A, IGFBP6, CD164, SP6, TGFBR2, PXN, COL6A1,
PLAUR, PHLDA2, FNDC1, ITGB3, CDKN2A, JUP, RASSF3, CAPG, THBS1, PLOD3, SEC23A, MYADM, CTTN, TINAGL1, HEG1, EPCAM, F11R, RRAS, CYBA, ADAMTSL4, COL7A1, YME1L1, ITGAV, ANKRD52, GALNT2
